# lower limb asymmetry

Organism: Homo sapiens
Source: Harmonizome dataset HPO Gene-Disease Associations
Set type: phenotype
Association: gene-phenotype associations by mapping disease genes to disease phenotypes
Measurement: association by data aggregation

A difference in length or diameter between the left and right leg. (Human Phenotype Ontology, HP_0100559)

Genes (17):
- AGGF1 (angiogenic factor with G-patch and FHA domains 1)
- AKT1 (AKT serine/threonine kinase 1)
- COL2A1 (collagen type II alpha 1 chain)
- GABRD (gamma-aminobutyric acid type A receptor subunit delta)
- GNAQ (G protein subunit alpha q)
- IDH1 (isocitrate dehydrogenase (NADP(+)) 1)
- IDH2 (isocitrate dehydrogenase (NADP(+)) 2)
- KCNAB2 (potassium voltage-gated channel subfamily A regulatory beta subunit 2)
- MNX1 (motor neuron and pancreas homeobox 1)
- PIK3CA (phosphatidylinositol-4,5-bisphosphate 3-kinase catalytic subunit alpha)
- PORCN (porcupine O-acyltransferase)
- PRDM16 (PR/SET domain 16)
- PTEN (phosphatase and tensin homolog)
- RASA1 (RAS p21 protein activator 1)
- SALL1 (spalt like transcription factor 1)
- SKI (SKI proto-oncogene)
- TRPV4 (transient receptor potential cation channel subfamily V member 4)

Link: http://compbio.charite.de/hpoweb/showterm?id=HP:0100559
